# Chk2 Inhibitor

Organism: Homo sapiens
Source: Probes & Drugs

Targets (6):
- CHEK1 (checkpoint kinase 1): biochemical pActivity 6.62
- MAPK1 (mitogen-activated protein kinase 1): biochemical pActivity 7.05
- PRKCB (protein kinase C beta): biochemical pActivity 5.47
- CHEK2 (checkpoint kinase 2): biochemical pActivity 8.1
- PRKCA (protein kinase C alpha): biochemical pActivity 5.59
- CSNK1D (casein kinase 1 delta): biochemical pActivity 5.87
